Disease: autosomal recessive nonsyndromic deafness 24
Species: Homo sapiens
Database: Rat Genome Database disease ontology annotations
Description: An autosomal recessive nonsyndromic deafness that is characterized by prelingual onset with severe to profound, stable hearing loss and has material basis in mutation in the RDX gene on chromosome 11q22.
Identifier: DOID:0110482
Synonyms: autosomal recessive deafness 24; AUTOSOMAL RECESSIVE NONSYNDROMIC HEARING LOSS 24; DFNB24; RDX-RELATED CONDITION
Parent terms: is a autosomal recessive nonsyndromic deafness
Evidence codes: EXP inferred from experiment; IAGP association of genotype and phenotype

Genes annotated directly (1):
- RDX (radixin): EXP from CTD; IAGP from ClinVar; IAGP from OMIM; 8 more
